Organism: Homo sapiens
Source: Gene Ontology annotations
Aspect: biological process
Evidence codes: IEA electronic annotation

Genes annotated directly (1):
- SH3PXD2B (SH3 and PX domains 2B): involved in, IEA

GO term: osteoblast fate commitment
The commitment of mesenchymal cells to the specific cell fate of an osteoblast. An osteoblast is a bone-forming cell which secretes an extracellular matrix. Hydroxyapatite crystals are then deposited into the matrix to form bone.
Identifier: GO:0002051
Parent terms: is a cell fate commitment; part of osteoblast differentiation
